positive regulation of neural precursor cell proliferation
Homo sapiens, Harmonizome dataset GO Biological Process Annotations

Any process that activates or increases the frequency, rate or extent of neural precursor cell proliferation. (Gene Ontology, GO_2000179)

Link: http://amigo.geneontology.org/amigo/term/GO:2000179
Set type: biological process
Association: gene-biological process associations from curated gene annotations
Measurement: association by literature curation

Genes (38):
PROX1 ASPM SOX2 VEGFC NES KDM1A WNT3A DMRTA2 CTNNB1 DRD2 SMARCD3 SOX10 FZD3 IGF1 NR2E1 OTP EGF ASCL1 GLI3 HIF1A LYN RSU1 SMO GPR37L1 INSM1
PAX6 ELL3 CIP2A SETD1A GAK DCT DISC1 ZNF335 NOTCH1 VEGFA CDON SHH DLL4
